# outer dynein arm assembly (GO:0036158)

Organism: Drosophila melanogaster
Source: FlyEnrichr library GO Biological Process 2018
Set type: genes annotated to a Gene Ontology biological process

Genes (10):
Dnai2, Dhc1, kl-3, CG10859, ODA-Dnal1, CG1571, Zmynd10, Dnaaf5, CG9313, CG10839
